Factor: BRD2 (bromodomain containing 2) (part 8 of 9)
Species: Homo sapiens
Database: GTRD 20.06
Method: at least one ChIP-seq meta-cluster of the factor in the promoter, -1000 to +100 bp from the transcription start site

Bound genes, continued:
UPRT, SPACA9, YIPF7, PDPR2P, GTF2IP12, ENSG00000224157, SPATA2L, ENSG00000219682, HMX3, GOLM1, NTNG1, RBP5, UQCRBP2, TTC19, MFSD2B, TOB2, ZNF850-DT, ENSG00000260735, TBK1, ENSG00000261047, ZNF639, HOXB6, PPP1R13B, AL138962.1, ACTN3,
GRAP2, LINC01877, ZNF346, ZNF519, LOC101928782, KLHL24, HAS1, MED28, AC092634.4, CNOT10, RPL7AP47, LINC01336, GSK3B, MIR4436A, HP1BP3, C9orf40, EPHA7, ENSG00000214369, AC105137.2, NAXE, AC083843.2, GNL3L, LRP4, ENSG00000177776, TMTC3,
CAPZA2, CBX3P2, CNBD2, CEP15, SLC39A11, MIR194-2HG, TUBGCP6, ZC3HC1, LCE3A, CYP27C1, ENSG00000283580, DNAJC11, RNU4-1, LIPG, RHNO1, ENSG00000256861, GET4, POLG2, AL645941.1, PRICKLE3, ENSG00000154874, AC133919.1, SPOUT1, MIR3667HG, PIK3R3,
MIR3621, MUC7, ENSG00000250038, GNAI1, ENSG00000185168, STAG1, RPS23, KCNK10, PLEKHB2, PLA2G3, KLHDC8B, PTGES, FZD4-DT, TMEM65, KIF16B, SNX12, SLC29A3, ZNF473-AS1, RNU4ATAC8P, IL17D, ENSG00000244513, ENSG00000231261, PCDH19, ZC3H10, PCNP,
AC005324.5, RNA5SP38, C2CD2, FNDC7, LOC105372710, ENSG00000236591, CCDC69, AL031848.2, TECTB, CYP2R1, DUSP15, RXRA, BCYRN1, CDH5, MIR5188, RABL3, BAZ1A-AS1, UBALD1, RABGGTB, BACH2, HLA-DPB2, TEN1, ZNF268, AMZ1, MAN1A1,
ENSG00000256637, EZH1, TLR10, SYNGR3, STX4, CORO1A, CRY2, BBOX1-AS1, ENSG00000225813, DCTN4, MIMS1, LOC100420066, SOWAHD, INPP4A, DPYSL3, CAPRIN2, KATNB1, KCNQ5, ENSG00000263934, EPB41L4B, ASNSD1, NEDD4, AC092295.1, RFX5, LOC105372253,
ELOVL6, MIR7974, ENSG00000283563, SGCA, ENSG00000260944, ENSG00000279809, AQP7, PRRX1, ALG3, DAZL, ENSG00000205622, ZNF528, NPFFR1, CCDC144NL, DNAJC10, PLEKHG3, UAP1, SPATA16, AC125807.2, PSTK, GALNT2, HMGB3P29, BNIP3L, MTRR, CRYGC,
RPS6KL1, GREM1, TXNDC2, DACH1, PROZ, LINC02068, AC010745.4, EPRS1, AHSA1, CAMK2N1, LINC02753, UVSSA, ENSG00000278953, ERF, GJA5, ZDHHC14, NINJ1, AL133299.1, Z98752.4, PTN, TRERF1, QPRT, LINC01852, ENSG00000229259, TTC27,
PAGR1, ENSG00000273129, CRIM1, AC104389.5, FKBP14, CLCNKB, HEY1, ICMT, LOC105371899, LINC01833, AC114488.3, JSRP1, ENSG00000229497, SEC61G-DT, GPRC5A, PARP9, ENSG00000270799, AP000864.1, F8A1, GOT1, EFCAB5, UBE2H, LOC100130587, FOXH1, ZSCAN12,
UTRN, RPS20, IGFBP7-AS1, ENSG00000274500, ENSG00000225850, ENSG00000158169, NLRP1, ENSG00000262730, MIR759, AC008115.1, CLASP2, LILRA4, ADGRD1, KCNAB1, RNVU1-19, ATG12, ENSG00000256098, ENSG00000262001, ENSG00000244560, ENSG00000225407, ARSJ, CENPN, ZNF3, SYNE2, ZNF213,
PIH1D2, ENSG00000267990, BX284668.6, RBFOX1, ENSG00000229140, TANK, HMOX2, DMKN, KSR1, RLIG1, ZNF512B, RPS4XP3, RPL22P19, AC022146.2, CENPNP1, DMRT3, LOC100289230, GRK5, TRIM52, TET1, MRPL20, GABRP, ENSG00000180385, LINC01260, CYREN,
SELENOH, SPECC1L, PRICKLE2-AS3, ENSG00000267280, LOC110467523, AC135048.2, NECTIN1, FRRS1, SPOCK3, ENSG00000259943, RNA5SP531, ICAM3, MARK2, DUSP8, ENSG00000237166, HIC1, RALY, SLC8B1, AK4, TMED7, MACROD1, NSA2, QDPR, ENSG00000247311, ENSG00000250767,
MAP9, USP13, ENSG00000262633, C11orf21, ENSG00000189002, ENSG00000267113, ASNS, LOC124905065, MRPS18C, AC015802.5, ENSG00000233045, AC044839.2, COL1A2, TRIM69, AC243654.1, ATP13A1, ENSG00000280320, TIPE1, SLC6A1, DRC5, AC090692.1, SMIM29, RECQL5, CASTOR1, ZMYM1,
DLX2-DT, FBXO39, AL139118.1, CLTB, CTBP2P7, LOC124900559, TBX20, DRD4, ENSG00000234775, LOC105374428, MORC2, AC007834.1, WBP4, AC021242.3, FAM199X, HSPA2-AS1, ST8SIA4, AC135050.5, AL157400.5, ENSG00000206417, ENSG00000239253, AC099811.5, ENSG00000259929, ADAMTS9, GATD1-DT,
GPR162, ZFP69B, WSCD1, RPL19, ENSG00000276771, ENSG00000251285, GNAI2, ENSG00000236658, MIR6079, CCNL1, SACK1E, CDH8, AC121757.1, HNRNPLL, LINC01227, PGGHG, INMT, ZRANB2-DT, LINC03021, UXT-AS1, Z99572.1, IDH3G, ENSG00000273721, FOXN3-AS1, ZBTB20-AS3,
MIR7160, GRAMD1B, ENSG00000180071, ANKRD55-AS1, RAD54L2P1, NDUFB4, CDIPTOSP, GPR4, SHISAL2B, LINC02069, CELF4, ENSG00000223791, DGKE, RNU7-196P, RPSAP65, RPL5P11, FLG-AS1, TXNIP, LINC00869, HTATSF1, LOC124903074, ENSG00000248693, ERP44, AHSA2P, DHX34,
IFT38, KIAA2013, RPUSD4, SLC6A6, PREX1, THSD7B, ATP8B2, AL157888.1, RIPOR1, ENSG00000276496, MIR519E, MIR4799, CHMP5, FABP3, CNN1, FGF8, TERLR1, ENSG00000273724, ESR2, SDC2, PMEPA1, ARHGEF26-AS1, ENSG00000282996, LOC101927608, C1orf198,
REPIN1-AS1, AC034102.3, PLA2G15, Z97200.1, KDM3B, CEACAM7, EIF2S2, RNF220, ENSG00000258082, SMPDL3A, AP001172.2, MIR6815, ALG9, DOC2B, PDK4, ENSG00000275372, GPC1-AS1, DNAJC12, ENSG00000280265, ENSG00000231397, ENSG00000242990, AC020915.1, AC026691.1, ZYG11B, ENSG00000261514,
GLIS2, BCL3, MARK2P11, RNF187, MTND5P11, PPHLN1, COG4, CDH6, ENSG00000257953, ARHGEF37, LRFN4, UBR5, CYP24A1, ACSL1, GANC, IFIT5, LOC124900409, PARD6B, CNOT3, SSNA1, LINC02980, KHDRBS1, AC026316.2, PBX2, TSLIG3B,
Z97653.1, ERH, VIM, TPD52L3, ENSG00000228755, COMMD10, KRTAP5-5, TTC21B, IGFL4, CPVL, PPIL2, RETREG1, KCTD13, TARS3, RRAS, DEGS1, CAPZA1, AC073530.1, ENSG00000238166, CAMK2G, ENSG00000228616, PARK7, LOC105372725, THEM4, AC002470.1,
XPO6, TFAP4, ZNF487, DUSP19, SNORD18A, COLEC11, KRT19, GALT, SLC35F3, DAZAP2, OAS1, AC018680.1, ENSG00000248925, AP003555.1, AL008635.1, COL7A1, ATP5MG, KCNJ10, CCDC25, MDP1, ZDHHC1, ZNF674-AS1, PPM1E, PAXIP1, CEP20,
TCF4, IPO7, EPC1-AS1, HACD3, FOXB1, PCNT, EXOSC8, ENSG00000273734, AL137071.1, COCH, TMEM181, ADGRL3, HPN, AC005845.1, LSAMP, GARIN6, SLC39A6, ENSG00000280649, LOC375196, ENSG00000250195, CHKA, LINC02764, LINC02167, SERTAD3-AS1, ALG5,
SNX24, PROKR1, ENSG00000260742, SARNP, ENSG00000271849, MBIP, ENSG00000188185, DHRS2, ZWILCH, CHROMR, CTC1, PHYHIPL, DNALI1, RHPN1, AHCY, CSAG4, ATP6V0E2, RANBP2, RNU4-18P, REL-DT, VPS28, SCAT1, DNA2, PTENP1, RPS4XP16,
ENSG00000275875, CEP170, RNU4-47P, LINC01751, WNT11, ENSG00000159239, MSX1, SAMMSON, LINC01102, LINC03057, ZSCAN5A, ENSG00000231648, ENSG00000274884, ENSG00000271727, BOD1, MIR3155A, RPS8P7, APOOL, ENSG00000246250, LINC02873, ENSG00000277119, EMX2OS, KCTD1, LINC01629, SH3TC2,
GNGT2, PFN1, TMEM39A, AL390195.1, ENSG00000225216, AP001453.1, AC007029.1, PAIP2B, MEIOB, MCM10, AC012531.1, NKD2, KIAA1586, JMJD8, SRPK2, ENSG00000220240, ENSG00000255234, ENSG00000271631, ENSG00000235371, ENSG00000273025, PMFBP1, AP1G1, SELENOI, PDCD10, WNT7A,
CTU2, ZNF426-DT, TMEFF2, AC005999.1, SDHAF1, ARHGAP17, ENSG00000233639, FZR1, KCNB1, ENSG00000250061, GRIN3B, AP001271.1, GIT2, AC090607.5, SULT1A1, VIL1, CHST2, RIC8B, MIGA1, PCBP2, LRP11, FICD, INHBA, FOXP4, TJP1,
UBQLN1, CELSR1, TATDN3, ZNF750, CKAP2L, ENSG00000225028, SLFN11, PCBP1, AL357314.1, ZNF417, CCDC68, WWP1, LINC00632, DYNC1I2, ENSG00000259088, TRIDDENT, SLC39A13, TMEM259, TSPAN3, SLC10A3, ENSG00000254483, ENTREP3, SYCP2L, SPPL3, ENSG00000256073,
COX6CP18, PPL, MIER1, AC004160.1, FAM133A, MAP3K6, U2AF1, AL136172.1, ZNF195, TMEM106C, GIPC1, ENSG00000244153, HMGN4, ZNF84-DT, AC068985.1, CDK11A, ENSG00000280893, ENSG00000250417, ENSG00000229989, EPHB1, NLRP12, ENSG00000232815, IL12A-AS1, CORO6, ENSG00000216859,
LLGL1, ENSG00000249189, ENSG00000248958, PSME2, ZNF25, CDC25A, ENSG00000278998, LINC01923, EFCC1, ENSG00000230515, ACOT2, ENSG00000277602, ZNF229, AC103681.2, CORO2A, CFAP69P1, TEKT4P2, ZNF318, NOC2L, SLC38A1, WDR44, KDM5B, ENSG00000243440, ATXN3, POLR2J2-UPK3BL1,
CAMKK2, PSMC3, TPRG1L, PRR3, CCDC124, AC132216.1, AC134349.1, ZNF470-DT, TNXB, MYOM3, ENSG00000279300, ENSG00000279992, APP, SEC63, SMAD2, ENSG00000257767, AC010768.4, AC061961.1, NEIL1, RNU4-50P, COMMD3, CMTM3, MIR762HG, PPM1N, DESI1,
ENSG00000223650, LOC105372424, CCND3P1, FUT8, SMOX, MRPS17, RNA5SP241, ENSG00000257303, ENSG00000263748, TBC1D24, CXADR, ENSG00000232983, DRD2, ZNF248, ZNF620, S100A4, IL36RN, DCAF4, AMOT, ENSG00000258230, AC074327.1, PTPN1, LOC105370061, EFNB3, ENSG00000274922,
RAF1, SPATA13, TAX1BP3, LINC00471, GPR143, CCDC186, ENSG00000226510, KIF5A, RPL36A-HNRNPH2, CTSF, BMAL1, AC006238.1, PAK1IP1, HAUS2, MAP1LC3C, MEX3A, RSPO3, VLDLR-AS1, SLC35G1, Z94721.1, OLMALINC, ENSG00000273341, BNIP3P1, MAP1LC3A, RPL31P2,
ENSG00000279174, XPO7, RPS9, ABCA9, AIP, PRPF39-DT, RANBP3, CRADD, ENSG00000249307, LINC02130, PRDX1, PEX11A, MALAT1, MRPL4, CCDC40, BCO2, MPPED2, AC008937.1, BICRAL, RSBN1, CPQ, LINC01251, ENO3, EFHC2, PPP1R26-AS1,
ENSG00000267778, ENSG00000270919, MTCO1P49, CTNNAL1, ENSG00000178882, PLCB2, PYGM, SPAG16, ASPH, ITCH, COL9A3, AL627230.4, TMC1, PDS5B, BCL2L1, TRAF5, TILRLS, AC017100.1, HEY2-AS1, SPON2, AC142472.1, UPP1, TMEM167A, AC087289.5, LY75,
AL121790.2, PMS2P3, RPP21, CFAP58-DT, RN7SL738P, LSM12, ENSG00000226507, ENSG00000236354, AC092336.1, SPACA5, TRNT1, SNORD55, DENND11, NSMCE1, RPS14P6, CSTF2T, HIRA, AP000944.1, LOC105376588, ENSG00000275547, LMNA, MLF1-DT, GFY, AC103952.1, ENSG00000267312,
SCDAL, ENSG00000278893, SEMA5B, MRPS2, NPHP1, LEF1, LINC01366, RBPMS-AS1, KNTC1, AC020659.2, NKPD1, GGACT, GAS5, MIR4749, ARHGEF2, RNF8, CEBPD, ZNF655, PRKAG2, PARP14, LDOC1, TYW2, HDGFL2, MIR3199-2, NEUROD1,
MIR548Z, SCYL3, KLHL2, PSMB5, LOC400622, ZNF93, MND1, ENSG00000259992, DNAJB9, MIR657, RBIS, TSNAXIP1, DMWD, B4GALT7, FAM174A-DT, DRC8, EME2, ZNF688, ELOVL5, PUS10, ENSG00000233124, LINC02193, TGFBR2, CCT5, QSER1,
ENSG00000279543, AC091891.1, SLC35D1, IRX3, EIF4E1B, RNU6-1337P, AL160411.1, ENSG00000278045, SH3RF3, NCK2, B3GLCT, UQCRC2P1, RPS6KA4, AL354892.2, DDX60L, LINC00528, E2F4, HDAC6, NSMCE1-DT, COPS8, GNAS, AL499627.1, Z98259.1, GPX8, ABHD1,
EIF3I, CAMK2D, SSR3, ZNF230-DT, MIR381, VPS41, ENSG00000219784, LOC100420466, GNAQ, LOC100128833, AC022916.1, MRTFB, CD300LF, ADAMTS3, ENSG00000249740, SPTLC1, GLI1, PDCL2, SPEF2, ENSG00000258999, MVD, TRAPPC8, KCNK12, EXOSC2, C6orf136,
FGL2, CDS2, SLC9A2, TPH2, CEACAM19, TRMT2B, PTPN2, MATK, TRPV2, RHOBTB3, PSMA4, SAV1, RPS2P37, MDFI, HERPUD2, GFRA2, KCNE4, TIMCC, NKRF, KCNQ1, FAM86EP, MAP3K14, AL161756.1, NRAV, ENSG00000261761,
SFPQ, USP4, ENSG00000236816, STT3A, RSL1D1, NFKB1, LINC01511, ENSG00000251363, SLX4, NKTR, RBBP9, AC087289.2, LINC00664, MYH9-DT, PMM1, FGD3, ENSG00000233792, BRI3, ENSG00000271071, NDUFS6, SNX29, DRC10, RNU6-1276P, IL31, SAP30L,
ENSG00000234169, RO60, AC099508.2, RPL21P2, AC009283.1, HSF4, AKR1C2, ENSG00000228393, MIR378D2HG, MED12L, ASCL5, ENSG00000226968, DDHD1, BBS4, HSPB3, TMF1, DMRTA2, MPPE1, DGCR6L, LSS, PLCB4, MED30, RPL18, PPP1R12A, ST8SIA2,
ZNF638, LIPE, GJC1, LRRC37A11P, ENSG00000251079, RESP18, IDS, TMEM123, SRSF4, ENSG00000279162, FZD3, SRP19, PCDHA6, XYLT2, ENSG00000250999, KANK1, TMEM178A, ENSG00000277269, DENND3, LRP1, SENP8, CCKBR, CDK3, ENSG00000269590, NMRK2,
SERPINI1, DOP1A, SETD2, ULBP2, GOLT1A, NSRP1, RPL7A, ENSG00000159216, MIA2-AS1, GMDS, AC009930.1, TLE3, PMP22, ENSG00000237380, NFE4, RPLP2P4, AF106564.1, AACS, CC2D1A, JAKMIP2, LRRC46, UNC5B, FAM221A, GOLGA3, RPL36,
YBX3, CUEDC1, AAK1, SMIM7, LOC124904137, RNU4-2, DNM3, ENSG00000228293, TUFT1, GOLGA2P10, SCAMP1, AC007513.1, RIPPLY2, HSPA1B, CCDC50, L1CAM, PFDN5, ENSG00000253125, SLC2A1-DT, POLL, RNF20, NDUFV2, GVQW3, AC025287.2, CENPK,
AL691420.1, HCG18, ANKRD63, MAGEC2, AC100791.1, ZNF506, NAA40, TUBA3FP, MAP4K2, AL357054.4, MED19, TPBG, TOR1AIP2, ATXN10, CLDND1-AS1, ENSG00000271918, ENSG00000133808, MPND, LRIG1, ENSG00000263829, KITLG, AC087280.2, ZNF33B, H3P42, LOC101928994,
ULK3, PAAF1, DUSP10, PRH1-PRR4, FBXO25, TUSC3, BAK1, RHOA, SLIRP-OT1, TIGD6, TLR5, WFDC10B, ENTPD4, ZNF730, PTGES3L-AARSD1, LINC00336, H3P41, SETD6, ENSG00000234773, BAZ2B-AS1, LINC00635, NAALADL2, HLA-DMA, MRTO4, LINC01756,
RAPGEF2, GKAP1, EYA4, PDE4DIPP6, JRKL, POM121, EPB41L4A-DT, ENSG00000253570, TUBB4B, ENSG00000270532, ENSG00000252410, TSPOAP1-AS1, TNKS2-DT, TCEAL3, ALKBH8, ZNF844, ENSG00000244198, AC233280.1, AL603840.1, EFHC1, MIR6745, APOC1P1, EYA1, SLC27A6, FUBP3,
PIK3CA-DT, RPS2P38, MRPL22, ENSG00000177738, APEX2, WNT5B, XKR6, ZNF263, MT-TI, TRIM56, ENSG00000251273, ZNF182, GPR87, SMAD1, ENSG00000228283, ZNF629, CPXCR1, RN7SKP97, CFAP54, MEOX2, RN7SKP241, LINC01444, CKMT2-AS1, USO1, HSBP1L1,
LRRC8C-DT, RN7SKP252, RPS2, ENSG00000263370, ARID5B, ENSG00000280180, AMOTL2, ETFBKMT, DRC4, RAN, CACTIN, AL592431.1, SPRY3, IFRD1, ENSG00000268751, LRP2BP, SDE2, DTWD1, NNMT, LINC01159, TP53I11, ENSG00000260328, ASL, SMCR8, AC134682.1,
RNA5SP207, RNU6-488P, CHD1, TRMO, MIR375, NUDT5, FBXO11, LINC02582, GEN1, ENSG00000279476, ENSG00000255835, HDAC9, FHIP1A-DT, C10orf71, SLC1A1, RPL17-C18orf32, ENSG00000259637, MIAT, ZCWPW1, DNAJC5, ANXA9, LOC124900632, SCARB2, CCN4, LBR,
SLFN12L, SLC22A5, ATP11A, SDK1-AS1, RASGRP3, ZBTB11, ENSG00000279220, HSPA4, ENSG00000248092, NKD1, POGLUT1, LRP3, MIR146B, AL133551.1, GFOD3P, EIF3D, MBD6, LINC02900, DSCR8, UQCRFS1-DT, CYP2T1P, ENSG00000254553, STRA6, GALNT6, ROCK1P1,
LINC01861, SNORD104, MRTFA, SGK3, TM6SF2, AC010336.1, ARMC1, LOC403312, OPRL1, PAQR4, CRLF3, GATA4, C1orf159, SLC7A10, ENSG00000256966, ENSG00000235415, ENSG00000264063, EIPR1, ASXL3, LINC02026, AL365356.4, FGFR1, TSEN54, OLFM2, NIFK-AS1,
TPRKB, NEURL1, DDX39B, CPNE3, ENSG00000279243, SH3GL2, AC097358.2, AARSD1, TRBV11-3, ZNF623, PSMB6, ENSG00000279352, C16orf89, MIR3665, TMEM8B, BUB1, MLPH, C1GALT1C1, TSHZ3, AL008721.2, TBCC, AL358072.1, AC078883.2, PPP1R26, CDC40,
ENSG00000253553, AC092941.2, TMEM61, NRL, CYTH3, ZNF490, POLR3K, AC090115.1, UBAP2, LINC01350, AC025162.2, SLC25A35, NEU4, MIR548AJ2, MAPT, SLC33A2, CDKN1A, AC090360.1, AKT2, LINC02944, SFXN3, SOS2, STUB1-DT, GABPB2, ANKRD49,
MMP7, LCK, NUDT1, LIN28B, VPS9D1, MTX3, GADL1, TSLIG1, PDE4DIP, ARMC2, RAB24, FAM178B, MIPEP, RRP7BP, CYCS, SLC2A6, CCNA2, PDE2A, AL359710.1, GPR135, TVP23C, HIPK1-AS1, SCOC, IKBIP, AC111152.2,
DSCR9, SMPD1, ZNF16, VWCE, MFSD2A, ZNF551, AVPR1B-DT, IRAG2, AC022364.1, AC021613.1, PLPP2, HSD17B13, ENSG00000279691, RNU4ATAC, CDK17, PAPPA, SNORA81, GTF2H3, DKC1, CCT7, AL049775.2, TP53AIP1, IRAK2, H3C5P, ENSG00000254027,
VGLL1, TMT1A, AC008703.1, CERS4, HUNK, SLC35F1, KLHL14, CXCL3, MIR3678, RNU6-925P, RBM27, AL358933.1, MCC, KCNQ1OT1, KIAA1958, VCPKMT, ZBED5-AS1, MIR376C, METTL3, IPMK, TASOR, LNCMB2, AC012668.1, COQ9, AC006449.6,
BHLHA15, LOC124902847, ENSG00000259250, ZNF563, RGS10, NTAQ1, MEF2C-AS2, PRPF38B, C15orf62, H2BC27P, CPT1C, LINC02798, VWA8, AC099521.1, RPL21P126, ENSG00000266050, MEAF6, VANGL2, LINC01767, ENSG00000223815, ENSG00000273249, CENPV, CSGALNACT2-DT, NUP62, ENSG00000265799,
FANCG, RNU6-469P, GCNT3, CERS6, CCDC112, VDAC1, ENSG00000257680, CCDC196, BEAN1-AS1, MGC16275, ADAMTS1, MAGOHB, PARAIL, ENSG00000276385, RBM15B, PRR7, MCOLN1, LOC100419847, PSRC1, CBARP, PI4K2A, ZNF879, MBD3, PGR, RNY3,
ENSG00000283403, CTIF, ENSG00000247373, PAXBP1-AS1, LINC01780, ANAPC10, ECSIT, AC007731.3, ENSG00000238018, UBE3C, ZNF252P-AS1, URGCP-MRPS24, HESX1, R3HDM2, CCNB2, TMEM80, LOC124903629, PSME3, C6orf52, FGFR2, MRPS9, SYT9-AS1, MIA2, AMOTL1, FGF14-AS2,
FAM41C, SNX1, AP005264.3, ZNF561-AS1, TAF1A, RPIA, RNU6-883P, LINC01179, FGD4, SLC30A1, ENSG00000111850, RPS2P32, LPCAT3, PRKD3, DDIT4L, AP5M1, BSG, MIR200CHG, AC003988.1, ENSG00000279711, SAR1A, PSMD12, HSD11B2, PCDH9, FRK,
RNF121, ENSG00000166272, BASP1, SLC16A14, ENSG00000280160, AL355075.4, PLIN2, AL445490.1, AC008443.3, CCSAP, MOGS, RNU5E-6P, ARHGAP18, RPL35AP17, KCNQ4, AC084398.2, TUBB3, MYL6B, ENSG00000246334, SLC7A2-IT1, SMC5, FNDC1-AS1, SRP54, POC1A, CNRIP1,
STX1A, ANKRD17, POLR2K, CSNK1G1, HSPA6, AC008438.2, MYCT1, GPR132, ENSG00000262518, DKK2, KLHL26, MIR7976, SERGEF, NCOA4, SNX30-DT, RPL13AP20, TSEN34, ZNF205, RNF215, CCNB1IP1, PPP1R35, TNS2, STRBP, LRATD1, INTU,
RANBP3L, ENSG00000230641, AL353708.3, CALCRL, NCAPG, UTP14A, MIR517B, KLHDC1, ZFP36L1, MBNL1, TMEM184A, ENSG00000257275, BLTP3B-DT, HMGCS2, C18orf32, C15orf61, RNU6-501P, SERINC1, ENSG00000258689, FAM229B, BMP2K-DT, LOC100421330, STK32C, H2BC11, RAB11B-AS1,
GMNN, COL6A5, SAFB2, GRK6, ENSG00000234636, SPART, MIR5087, ZNF765, ZNF649, RXFP2, CABP1, TOP2B, ENSG00000204791, ITPRIPL2, ERVV-1, EGFLAM, PCDH15, ENSG00000278572, ENSG00000269014, ARRDC1-AS1, ZNF252P, MRI1, RNU6-824P, PDP1, PCOLCE2,
E2F7, CTTN, AC119424.1, CCDC88A, PPIL6, WDR24, AL357140.2, ENSG00000248334, ANXA8L1, SCRIB, MS4A6A, AC106874.1, FAM193B, BDKRB2, PPIL4, SLC12A7, ENSG00000258658, OST4, CEP57L1, HEATR1, CCKAR, AC011495.3, ENSG00000181097, CA8, ZNF670-ZNF695,
CLTC, GRK4, LINC01503, BAZ1A, AC018653.1, MIR3190, CGNL1, ENSG00000238132, SMURF1, CHP2, ENSG00000280211, EIF4EBP3, GIHCG, NUTM1, ENSG00000261821, RBM8A, PPP1R21, AC040914.1, GRID2IP, SPNS1, BID, TRAPPC6A, RCOR3, ENSG00000266306, RNVU1-6,
ATP6V0B, COX15, ENSG00000224864, CAMTA2, CTBS, FLOT2, CHCHD4, AC243773.2, GDPD5, RNU6-563P, CKS2, MYORG, ZNF503-AS1, SEPTIN6, ENSG00000248127, TZMP1, ENSG00000279093, MVB12B, MEGF10, ENSG00000233081, ARHGAP42-AS1, IDH3B, MIRLET7IHG, AC026333.3, G2E3-AS1,
ENSG00000262728, FGF14-IT1, CYYR1-AS1, AC021422.1, TMEM131, AC110769.2, COPS4, ZNF525, ID4, DDA1, RPS20P29, KIF4A, RHBG, ENSG00000279259, SNORD115-11, KCNN1, CHRNA6, GPC6, MIR3120, CARS1, TRGJP1, TCF20, IFNLR1, ENSG00000237557, FAM151B-DT,
CAP1, SRPX, RMDN1, DMTF1-AS1, ZNF804A, SNORA24B, TPPP, ABCF3, MIDEAS-AS1, RNU5F-7P, RFX5-AS1, LINC01961, OBSL1, PRPF8, TRAF3IP2-AS1, COL5A2, MTTP, AC100810.3, RN7SKP276, CFAP58, ZNF594-DT, SS18L2, ELK3, PSPC1, SVEP1,
ENSG00000232057, ANK2, AC110285.6, GCLC, ENSG00000253669, ENSG00000263958, AL513320.1, AC107976.1, ENSG00000257526, ENSG00000279884, BLOC1S3, PGAP6, GNB1, LOC101929494, HIKESHI, SKOR2, EGFLAM-AS1, BUD13, LINC01404, ARHGAP29, UBE2Q1, COPB1, SERPINA4, ACTL6A, ANKRD20A8P,
SDHAP2, AC008083.3, LINC03050, CYP2A7, ENSG00000229539, TNNI2, GLYAT, SPAG4, PTPN3, AC114489.1, ENSG00000258917, ENSG00000225513, ENSG00000244361, NEMP2, AFAP1, MIR4696, RNU6-881P, RNU6-534P, FAS, AC022113.1, AC007493.2, ENSG00000235497, ACOT4, PAICS, AP001178.1,
ENSG00000256540, GBX2, SHOC2, PKP3, METAP2, LINC00689, MYG1, ZNF747, PRMT9, PITPNM1, LINC01708, GRPEL1, TM9SF4, ENSG00000229407, KCNC4, MT-TH, LINC02868, NACC1, GGCT, ENSG00000226193, PSMD11, CEP89, CACNB2, ENSG00000243193, AC104984.1,
ENSG00000259687, PNPLA6, LOC124900339, LOC117779438, LAMB1, OR2G3, CDH1, SLC27A3, ENSG00000242507, POLR1G, SCAF8, CALM2, ENSG00000267375, SAA2, SRD5A1, SHPRH, GPA33, ENSG00000270177, SEPTIN11, MLEC, LRRC8E, ENSG00000255144, AC127024.2, DDN-AS1, ENSG00000231655,
RNA5SP410, CHODL, ESM1, ENSG00000268589, DKK4, CCDC70, ATOSA, LAPTM4B, MIR4716, NDUFS3, ENOX2, ENSG00000223509, NDUFA7, ENSG00000237879, ERC2, HERC6, OSBPL10, ENSG00000262294, RDM1P5, KCNH8, PDE7B-AS1, SMIM19, PCCB, RNU6-999P, NHSL3,
BMP8A, TSTD1, HMG20B, HEBP1, B3GNT2, LPAR3, AC015813.1, PIGC, ALMS1, ENSG00000257520, TNPO1, GEM, ENSG00000260101, AC015712.4, HSF2BP, RPL29P34, ENSG00000273796, ENSG00000257126, NECAB3, DLGAP1, SLC51A, SLC9A1, ENSG00000253582, PRCD, RASSF10,
DLGAP2, C1D, LMBR1L, ROPN1, HNRNPDL, MIR124-1HG, PPM1B, KRABD4, BLTP2, CTXN2, ENSG00000223508, A1BG-AS1, LINC02418, ENSG00000183674, GCHFR, AL645608.2, LRRC42, TRMT10B, ENSG00000120709, ZNF839, ENSG00000260702, ENSG00000254270, ERLN, IL17RB, SNORA73A,
AC012317.1, COX10-DT, ENSG00000232161, ATP8B1-AS1, CTAGE16P, RPH3A, ZNF24, PIMREG, FMO5, NHLRC2, ENSG00000214439, DIRC3, ATP5PD, ENSG00000277188, SEC16A, FARP2, ASCC3, CALHM4, WASHC2FP, SLFNL1, METTL23, LOC100421402, METTL4, UGP2, ABCE1,
CCDC142, MCM3, ZNF605, RPS29P23, TRMT44, ENSG00000241622, GRIPAP1, AP003472.2, HMX1, ZNF317, ATP1A1, PELO, LOC124901409, LINC00910, MIR125B2, RAB8B, PRR12, ENSG00000233684, ENSG00000176923, PDCL, ATP6AP1, COL9A2, EVA1A, CXXC1, TCEA3,
JAKMIP1-DT, POLA1, EPCIP-AS1, SLC43A3, ENSG00000231840, TCF7, DNAJC9, ZFP37, SLC25A30, ENSG00000250343, AL137244.1, FHAD1, ENSG00000176912, ENSG00000277108, CCNK, MINDY1, ZNF789, CDKN1C, MIR574, PDGFD, FAXDC2, DNAJA4-DT, IL17B, CYSRT1, TSC22D1,
AP3D1, AC015802.1, ENSG00000223812, RNU6-947P, C8G, ENSG00000250071, ID2, AC022784.3, IL13, NR6A1, ISM2, SIKE1, PPP1R8, MICAL2, ABCB8, ARPP21-AS1, PROM2, ENSG00000258653, ZXDC, NLN, ENSG00000232098, NUP155, PSG9, CIAO1, CDPF1,
RPL13P5, PCCA, LPAR2, SRA1, VIPAS39, ECI2, LINC02541, LINC02547, FPR1, NTS, RBM43, CACNA2D3-AS1, ENSG00000252868, CALCR, COA8, ENSG00000130703, LMF1, ENSG00000228322, CLCN2, TDRKH, RSPH3, AC093802.2, SGK1, DMTF1, ENSG00000279320,
AC104564.2, OR7E156P, SYCN, ENSG00000228750, SNHG7, GNAS-AS1, HSPBAP1, SRCAP-AS1, ENSG00000258743, SASS6, LOC100288416, ORC6, ENSG00000240219, CXCR2, AC010997.5, ENSG00000259098, ENSG00000239238, PMS1, LOH12CR2, AC007491.1, MTLN, USP6NL-AS1, NGFR-AS1, ST6GALNAC4, MTCO2P12,
XKR7, MIR4669, PTCHD1, NUBPL, RNF40, ODAD3, ENSG00000240429, NCAM1-AS2, EXOC5P1, ENSG00000273142, RIMS1, PPP1R13B-DT, VPS26A, DUSP2, TMEM63B, ACAD10, CCT6A, ENSG00000249599, GTF2H4, ENSG00000275468, TDRD10, NKIRAS2, CPAMD8, MUCL1, UBE2E3,
TNFSF18, LIPT2, ADARB1, OR2L6P, TTC13, ENSG00000261084, ZNHIT2, AUP1, FAM135A-AS1, CLASP1, CRADD-AS1, RPL41, SIPA1L2, COL17A1, ENSG00000270136, FOXP2, RNU6-1, PEPD, GPAT3, LTA4H, AHI1, TMPRSS9, TMEM147-AS1, ENSG00000280387, APC,
ABHD15, ZNF543, AC093010.2, PBXIP1, LINC01411, AC068196.1, LINC02248, SNORD45C, URB2, ENSG00000253695, ENSG00000236017, DDX19A, TEX15, ENSG00000198948, ZNF142, GAST, GRSF1, AC025187.1, ENSG00000256826, ENSG00000245330, AC108025.1, RF02164, TAOK1, DBI, KIAA1549,
MANEA-DT, RDUR, PHF23, PLEKHA3, RCAN3, DSTNP3, KRTAP10-6, ATG2A, MSANTD2, THY1, FIZ1, ST3GAL2, NDRG2, APBB1, NSG2, GLI2, ENSG00000276718, CNGA4, GOLT1B, MYL5, OR6B2, AP2A1, UBAC2-AS1, ENSG00000242073, RAC2,
MAGEB1, ENSG00000258754, IRAK4, ENSG00000243479, TAF1B, ELN, FMC1-LUC7L2, ALOX15, MRPS16, ACE, LINC01356, RPL13A, PTPRO, AC020656.1, ENSG00000178636, AL445307.1, ENSG00000198211, TSSK3, DCAF8, AGAP3, RITA1, SRR, CFAP57, AC134312.6, RNF214,
ENSG00000276784, SEC24C, CARD8-AS1, PGM5, LTV1, MSMO1, RNVU1-28, HTR1D, TMEM41B, MAGI2, CAMSAP3, CMTM5, LOC100419513, PER3, MRPS26, HSD17B12, BAIAP2L2, PSMD13, SLC1A6, ENSG00000232200, AC011337.1, GORASP2, ENSG00000214145, KCNIP3, AC090844.2,
PRKAB1, AC026803.1, LARP7, HOOK2, SRP68, BTC, LAYN, RDH13, ENSG00000227141, LINC02002, MAP4K1-AS1, GIPR, TTC39A, SLC12A5, TUSC2, AC124944.1, PPP1R3G, RBSN, CCDC127, FERMT2, AC138932.5, LRRC40, FAM225A, ENSG00000253105, DRAXIN,
VTRNA1-3, ZNF497, RAB35-AS1, TRAV41, DKFZP434A062, ANKRD11-AS2, LSM3, DAW1, CLSTN2, ENSG00000234085, LOC100128362, DNAAF3, ENSG00000260000, AFG3L1P, AC011477.3, ZBTB1, ETHE1, TMEM150C, MYL7, TMPPE, AL353651.1, TRIM14, SAXO3, ENSG00000255444, HLA-K,
ENSG00000254973, FAIM, ENSG00000271606, MRPS24, ECD, ENSG00000239539, PPWD1, RNVU1-2A, ENSG00000214190, MTATP8P1, TRAV8-2, B4GALNT2, MRPL19, ACVRL1, TRIM65, RAD51C, ENSG00000224128, RNGTT, ENSG00000260976, H3-7, AC137834.2, HSPA12A-AS1, TRPV3, AC100793.2, AC005828.3,
ENSG00000272967, ANKRD9, TMEM255B, LINC01353, RBM24, ENSG00000260340, ST13P19, CYB561D2, SMIM29-AS1, ZNF287, ENSG00000248278, RTKN, SPATA6L, HARBI1, GTF2A1L, ENSG00000274760, LOC124900175, ZMYM2, ALKBH7, AP002478.2, GRB14, MOB3C, PNMA8B, AC012508.1, ENSG00000278963,
PLAC9, NUDT12, ENSG00000270889, MMS19, GDF15, TSG101, MRPL50, KDM2B, AL669970.2, ENTPD2, TRIM16L, KLHL25P1, ATP5F1E, ENSG00000188365, AC068724.1, ICMT-DT, AL161772.1, SLC25A20, ENSG00000225938, ALDH2, RMI1, TOX2, LOC124902108, ENSG00000223768, UBQLN4,
ENSG00000251209, FBH1, SMC4, ZNF475, COL24A1, TEX41, NRN1, DIS3L-AS1, YBX1, EPIST, ENSG00000237193, LOC124903031, ZNF518A, ENSG00000234689, C20orf96, UBC, TCAM1P, LARP6, ABCD2, CDIPT, MIR4434, FMO1, ENSG00000228201, ENSG00000255547, MINDY4,
AC016738.1, ANAPC13, AC008897.2, RPS2P46, TREM1, KRT10-AS1, PPEF2, RNA5SP18, POLR2D, ARHGAP29-AS1, LOC100287808, DPH2, LOC105375115, ATP6AP1-DT, PRSS12, HERC2P9, MIR4428, TIMM17A, MEI1, NUP58, MIR4999, SLC46A1, MLANA, NIPSNAP1, ENSG00000282988,
MIR1470, AC005609.2, EFCAB7, SPPL2A, ENSG00000227959, AC112907.1, FOXD3-AS1, DDX17, DENND2B, C5orf34, GPR17, C2orf76, RNU6-775P, FARS2, BCAN, POLDIP2, ENSG00000272346, MIR338, PI4K2B, ENSG00000248101, MIR1269B, VAX2, ENSG00000274740, HOXA1, DNLZ,
KLKP1, AP003396.3, RTL8B, MRPS28, TRDMT1, SYNGR2, NDUFA13, WT1-AS, PDIA5, ENSG00000242675, ENSG00000283494, ENSG00000228801, ENSG00000229276, SF3B5, SOX14, ENSG00000205105, ENSG00000267140, LOC102724019, CRAT, CCDC38, SNORD49A, UBE2B, HAND2-AS1, AC004825.2, GPR108,
AC036101.1, ZFHX4-AS1, CEP63, NUTF2P6, LLPH, LINC02256, ATG9B, HSPBP1, TMEM168, TPMT, PROX1, RPL10P15, BTBD3, CCDC93, ENSG00000216523, TMEM35B, ENSG00000251348, ENSG00000267737, PRRC2A, BTBD16, ARLN, CORO2B, LARS1, AC132872.3, RPL23AP56,
H3P3, ANO4, JMJD7, ADK, NLRP2, C1orf116, AMFR, ENSG00000181227, AP000692.2, CCDC59, RBM25, HAUS5-DT, GARNL3, H2BC6, AC013451.2, AC006213.2, CFB, ENSG00000226200, ENSG00000231207, GSDMD, ENSG00000277306, SPATA12, COL21A1, TMEM14A, ESD,
ENSG00000259349, TDRD9, INTS7, ENSG00000227018, ENSG00000279407, ATL2, PLK5, AL353622.2, ROPN1L, ZNF276-AS1, VSIG10L, PIM3, KAT5, CACNA1A, BCL7B, ENSG00000238048, LOC646548, HOXA11, GLYATL1, ENSG00000260219, LRRIQ1, HPF1, TATDN1, MIR4280, BCCIP,
HOXA13, NRTN, ENSG00000215237, LY6E, CISD1, DCAF6, FERRY3, GPCPD1, C11orf52, RSRC2, SEC23IP, ENSG00000279022, TAS2R2, UBIAD1, LINC02104, DDT, OSER1-DT, AC144831.1, MSL2, ENSG00000277112, IFT20, ATP9B, AR, RGMB, TMEM144,
PKNOX2, GCSH, AL161669.3, NINJ2, AFTPH, RNA5SP464, MAP3K9-DT, TTLL11-IT1, SLCO2A1, HSPE1, WIPF1, NATD1, MIR4710, ENSG00000237861, ENSG00000245281, BBS9, NPAS3, MYOT, PIANP, LOC124900414, TNS1, LOC124905716, AC008805.2, ATOH1, LOC124902860,
SEC24B, PLB1, CDC42EP4, VSTM2A, SLCO1A2, C17orf100, ENSG00000267120, HTR3B, FLAD1, ENSG00000227002, ENSG00000267648, TNFRSF10A, ORMDL3, ENSG00000273004, TMEM214, AC009097.4, TBC1D12, ENSG00000238287, IBA57-DT, RYK, FBXO30, YWHAB, KBTBD6, GIT1, NAV2-AS3,
RIMS3, RNA5SP43, MORN3, C1QL3, ENSG00000239455, CTPS1, MIR5091, C1RL-AS1, H2AC20, PDHB, SRP14, ENSG00000253186, CLPX, AC005381.1, POTEH, OASL2P, PRSS22, ENSG00000275406, ENSG00000259467, AP000997.3, GPRC5D-AS1, H6PD, MIR4291, LINC00616, AL136298.1,
PRDM10, C1QTNF9, HSBP1, B3GNT6, POR, MAD2L1, RPGRIP1L, ENSG00000204060, AF129075.2, DMAC2L, EFCAB6-DT, MTHFD2L, AL512408.1, ACAT1, WNK3, SLEAR, ENSG00000261420, MEOX1, ENSG00000255198, LYRM2, SNCB, ENSG00000283515, ARPC4, RN7SL556P, AC106028.5,
ENSG00000248996, LINC00871, MAPRE3, ENSG00000259424, XXYLT1-AS1, TOR1B, GHET1, SHMT2, AC092807.1, MEIS3P2, RGMB-AS1, THADA, KDR, ENSG00000253771, VCAM1, SHISA5, SLC7A6, RNU4-15P, EPS15, LOC100129434, ZNF260, ENSG00000234281, ENSG00000279613, MBOAT4, EEF1A1P4
